Organism: Homo sapiens
Source: miEAA, NPInter mature

microRNAs (55):
- hsa-miR-1206
- hsa-miR-1256
- hsa-miR-125b-2-3p
- hsa-miR-145-3p
- hsa-miR-1468-5p
- hsa-miR-150-3p
- hsa-miR-155-3p
- hsa-miR-181a-3p
- hsa-miR-181b-5p
- hsa-miR-181d-5p
- hsa-miR-194-5p
- hsa-miR-2054
- hsa-miR-20a-3p
- hsa-miR-221-3p
- hsa-miR-302b-3p
- hsa-miR-302c-3p
- hsa-miR-302d-3p
- hsa-miR-30a-3p
- hsa-miR-30b-3p
- hsa-miR-30c-1-3p
- hsa-miR-30d-3p
- hsa-miR-30e-3p
- hsa-miR-3120-3p
- hsa-miR-3143
- hsa-miR-3145-3p
- hsa-miR-324-3p
- hsa-miR-331-3p
- hsa-miR-33a-3p
- hsa-miR-33b-3p
- hsa-miR-379-3p
- hsa-miR-411-3p
- hsa-miR-425-3p
- hsa-miR-4275
- hsa-miR-4289
- hsa-miR-4327
- hsa-miR-4328
- hsa-miR-489-3p
- hsa-miR-494-3p
- hsa-miR-497-3p
- hsa-miR-504-5p
- hsa-miR-508-3p
- hsa-miR-548d-3p
- hsa-miR-551b-3p
- hsa-miR-552-3p
- hsa-miR-586
- hsa-miR-590-3p
- hsa-miR-603
- hsa-miR-624-3p
- hsa-miR-625-3p
- hsa-miR-628-3p
- hsa-miR-660-5p
- hsa-miR-708-3p
- hsa-miR-802
- hsa-miR-877-3p
- hsa-miR-885-3p

microRNA set: HTATSF1
